# autosomal recessive neurodevelopmental disorder with or without hyperkinetic movements and seizures

Organism: Homo sapiens
Source: Alliance of Genome Resources disease annotations
Evidence codes: IAGP association of genotype and phenotype

An autosomal recessive intellectual developmental disorder characterized by severely delayed psychomotor development, severely impaired intellectual development, and involuntary movements, including stereotypic movements, spasticity, and dystonia that has material basis in homozygous mutation in the GRIN1 gene on chromosome 9q34.

Associated genes (1):
- GRIN1 (glutamate ionotropic receptor NMDA type subunit 1): implicated, IAGP

Identifier: DOID:0070739
Synonyms: autosomal recessive neurodevelopmental disorder with or without hyperkinetic movements and seizures; NDHMSR; Neurodevelopmental Disorder with or without Hyperkinetic Movements and Seizures, Autosomal Recessive
Parent terms: is a autosomal recessive intellectual developmental disorder
